# heterotetrameric polyprenyl diphosphate synthase complex

Organism: Canis lupus familiaris
Source: Gene Ontology annotations
Aspect: cellular component
Evidence codes: IEA electronic annotation

A heterotetrameric complex located in the mitochondrial inner membrane that possesses polyprenyl diphosphate synthase activity involved in the synthesis of the isoprenoid chain of ubiquinone whose length varies between organisms. In S. pombe it is a heterotetramer of Dlp1 and Dps1.

Genes annotated directly (1):
- PDSS1 (decaprenyl diphosphate synthase subunit 1): part of, IEA

Identifier: GO:0032478
Parent terms: is a polyprenyl diphosphate synthase complex; is a inner mitochondrial membrane protein complex
